# regulation of mast cell differentiation

Organism: Rattus norvegicus
Source: Gene Ontology annotations
Aspect: biological process
Evidence codes: ISO sequence orthology

Any process that modulates the rate, frequency or extent of mast cell differentiation, the process in which a relatively unspecialized myeloid precursor cell acquires the specialized features of a mast cell. A mast cell is a cell that is found in almost all tissues containing numerous basophilic granules and capable of releasing large amounts of histamine and heparin upon activation.

Genes annotated directly (1):
- Tal1 (TAL bHLH transcription factor 1, erythroid differentiation factor): acts upstream of or within, ISO

Further genes annotated to more specific terms (4):
- Itgam (integrin subunit alpha M)
- Pla2g3 (phospholipase A2, group III)
- Stat5a (signal transducer and activator of transcription 5A)
- Zfpm1 (zinc finger protein, multitype 1)

Identifier: GO:0060375
Parent terms: is a regulation of myeloid leukocyte differentiation
Regulates: regulates mast cell differentiation
Child terms with annotated genes: positive regulation of mast cell differentiation (3); negative regulation of mast cell differentiation (1)
